Organism: Arabidopsis thaliana
Source: Gene Ontology annotations
Aspect: biological process
Evidence codes: IEP expression pattern

Genes annotated directly (1):
- KNAT3 (homeobox protein knotted-1-like 3): acts upstream of or within, IEP PMID:16463096

GO term: detection of cytokinin stimulus
The series of events in which a cytokinin stimulus is received by a cell and converted into a molecular signal.
Identifier: GO:0009722
Parent terms: is a detection of hormone stimulus; is a response to cytokinin
